Organism: Mus musculus
Source: Gene Ontology annotations
Aspect: molecular function
Evidence codes: IBA biological aspect of ancestor; IDA direct assay; IEA electronic annotation; IMP mutant phenotype; ISO sequence orthology; ISS sequence or structural similarity

Genes annotated directly (10):
- Slc23a1 (solute carrier family 23 (nucleobase transporters), member 1): enables, ISS; IEA; ISO
- Slc12a3 (solute carrier family 12, member 3): enables, IDA PMID:10516289; ISO
- Slc8a2 (solute carrier family 8 (sodium/calcium exchanger), member 2): enables, ISO
- Scnn1a (sodium channel, nonvoltage-gated 1 alpha): contributes to, IMP (part of sodium ion transport; occurs in kidney cortex collecting duct epithelial cell; occurs in plasma membrane) PMID:10232677; IDA (part of sodium ion transport; occurs in plasma membrane) PMID:32079677; ISO
- Scnn1g (sodium channel, nonvoltage-gated 1 gamma): contributes to, IMP (part of sodium ion transport; occurs in kidney cortex collecting duct epithelial cell; occurs in plasma membrane) PMID:10232677; IDA (part of sodium ion transport; occurs in plasma membrane) PMID:32079677
- Slc4a10 (solute carrier family 4, sodium bicarbonate cotransporter-like, member 10): enables, IEA
- Slc4a8 (solute carrier family 4 (anion exchanger), member 8): enables, IEA; ISO
- Cnnm4 (cyclin M4): enables, IDA PMID:24339795; IBA
- Scnn1b (sodium channel, nonvoltage-gated 1 beta): contributes to, IMP (part of sodium ion transport; occurs in kidney cortex collecting duct epithelial cell; occurs in plasma membrane) PMID:10232677; IDA (part of sodium ion transport; occurs in plasma membrane) PMID:32079677
- Slc4a7 (solute carrier family 4, sodium bicarbonate cotransporter, member 7): enables, IEA

Further genes annotated to more specific terms (164):
Slc9a7, Slc20a2, Slc28a2, Slc4a5, Trpm5, Atp1b2, Slc28a2b, Slc6a20a, Slc6a12, Slc6a9, Slc9a2, Slc13a1, Grik1, Asic5, Cacna1i, Grik4, Slc9a8, Tpcn1, Slc34a1, Slc28a1, Slc6a4, Slc34a3, Slc4a4, Asic3, Scn3b,
Slc10a2, Grik3, Scn3a, Slc17a1, Slc17a6, Slc6a11, Slc5a11, Slc17a2, Slc13a5, Scn5a, Cacna1g, Slc22a3, Slc17a7, Mcoln3, Slc38a4, Cpox, Slc6a6, Atp1a3, Slc17a3, Slc6a13, Spns1, Asic4, Slc38a7, Slc10a4, Slc5a1,
Slc4a11, Pkd2, Scn8a, Hcn1, Slc9a6, Slc6a14, Slc9a3, Chp1, Slc10a3, Slc10a1, Slc41a1, Scn2a, Slc6a1, Slc38a5, Slc24a5, Slc17a8, Grik2, Atp1b1, Slc5a10, Slc1a7, Kcnk3, Slc13a3, Slc5a4b, Slc10a5, Slc5a2,
Slc18a1, Slc5a12, Slc1a1, Slc9b2, Slc9a4, Slc24a3, Slc28a3, Slc9a9, Scn7a, Slc9a1, Slc24a2, Scn4b, Tmem43, Slc6a18, Slc6a3, Slc20a1, Slc38a1, Slc1a6, Slc38a3, Hcn2, Slc41a3, Slc9c1, Slc13a4, Slc23a2, Slc24a4,
Nalcn, Grin1, Kcnk9, Slc5a6, Slc18a2, Scn2b, Slc6a8, Mcoln1, Atp1a1, Slc8a3, Tmem65, Slc6a19, Slc34a2, Slc6a5, Pkd2l1, Trpv3, Atp1a2, Scn1a, Slc38a2, Scn9a, Slc8b1, Tpcn2, Atp1b3, Slc22a1, Slc6a17,
P2rx7, Gria2, Slc29a1, Slc12a1, Slc24a1, Slc8a1, Hcn3, Hcn4, Slc9a5, Slc13a2, Slc5a3, Slc5a9, Cacna1h, Slc4a9, Slc6a15, Scn10a, Slc6a20b, Grik5, Slc17a4, Asic1, Scn11a, Slc5a4a, Atp1a4, Slc5a5, Mfsd2a,
Kcnk1, Atp12a, Slc12a2, Slc6a7, Slc6a2, Chp2, Slc5a8, Slc1a3, Slc10a6, Scn4a, Slc60a2c, Slc1a2, Asic2, Slc5a7

GO term: sodium ion transmembrane transporter activity
Enables the transfer of sodium ions (Na+) from one side of a membrane to the other.
Identifier: GO:0015081
Synonyms: sodium transporter activity
Parent terms: is a metal ion transmembrane transporter activity
Child terms with annotated genes: sodium channel activity (50); calcium:sodium antiporter activity (10); P-type sodium transporter activity (9); solute:sodium symporter activity (88); sodium:proton antiporter activity (15); magnesium:sodium antiporter activity (2); sodium,bicarbonate:chloride antiporter activity (3)
